Module: enriched in antigen presentation (I) (M71)
Species: Homo sapiens
Database: Blood transcription modules (Li and others, 2014)

Genes (18):
- ASPH (aspartate beta-hydroxylase)
- CD74 (CD74 molecule)
- CYP1B1 (cytochrome P450 family 1 subfamily B member 1)
- FAR2 (fatty acyl-CoA reductase 2)
- GPAT3 (glycerol-3-phosphate acyltransferase 3)
- HLA-DPA1 (major histocompatibility complex, class II, DP alpha 1)
- HLA-DPB1 (major histocompatibility complex, class II, DP beta 1)
- HLA-DQA1 (major histocompatibility complex, class II, DQ alpha 1)
- HLA-DQB1 (major histocompatibility complex, class II, DQ beta 1)
- HLA-DRA (major histocompatibility complex, class II, DR alpha)
- HLA-DRB1 (major histocompatibility complex, class II, DR beta 1)
- HLA-DRB4 (major histocompatibility complex, class II, DR beta 4)
- HMOX1 (heme oxygenase 1)
- ITPR3 (inositol 1,4,5-trisphosphate receptor type 3)
- PLAUR (plasminogen activator, urokinase receptor)
- PTGS2 (prostaglandin-endoperoxide synthase 2)
- RTN1 (reticulon 1)
- SLC27A2 (solute carrier family 27 member 2)
